Organism: Homo sapiens
Source: Enrichr library ARCHS4 TFs Coexp
Set type: genes whose expression correlates most with the named gene across public RNA-seq samples
Resource: http://amp.pharm.mssm.edu/archs4

Genes (299):
PCDHA9, BTBD7P1, ZNF665, C1orf167, CEACAM22P, NOS2P3, ZNF713, TMPRSS11BNL, OR7D2, AC007040.11, FAM221A, KCNA7, RBM22P2, SLC27A5, TMEM266, SLC26A8, NPM1P40, GEMIN6, CATSPER2, BCAS4, PCDHB1, ADAMTSL3, SPIRE2, ZNF470, SPATA4,
ERCC4, RP11-560B16.5, CENATAC, C2orf92, EPC1, ZDHHC24, ZNF716, ZNF2, KCTD19, NEK8, KIF6, ATAD3C, GDPGP1, FAM177A1, GLB1L3, RILPL1, TLCD2, SCLY, RSKR, SLC60A2, PKD1L2, HNRNPA1P54, CCDC62, MYO3B, TMEM213,
OPHN1, NPFFR1, TSSC2, ALG14, CHST12, ZNF396, ZNF333, DNASE1, ZNF99, MORN3, KCNG4, C2CD3, CYB5R5, DDX50P1, MGAT4C, RASGRP3, NUGGC, PRSS27, ZNF891, RP11-252A24.2, GTF2IP7, CRPPA, RP4-701O16.5, SLC35E3, LYPD5,
MPLKIP, AC004813.1, ZNF726, DISP2, ZNF688, RP11-2I17.1, PEX26, IBA57, OR7E94P, ABCB9, RP11-484L7.1, AP4S1, ORC6, HNRNPA1P40, VENTX, ZNF26, OLA1P3, ZNF506, RP11-586D19.1, USHBP1, TPH1, COA8, ADGRD2, MOGAT3, CCDC122,
HINFP, ZNF850, FAM124A, ASB18, PGBD4, CTC-543D15.1, FAM228B, SLC25A45, DOCK8-AS1, RP1-296G17.3, MCF2L2, ZNF264, RP11-566K19.12, SUZ12P1, TMEM192, SLC36A2, AC111200.2, SPATA17, PDE4C, CHST5, ZNF969P, RP1-34L19.1, SH2D3A, KB-1980E6.2, GYG2P1,
PDCD6IPP2, NEK5, AL354828.2, HCAR1, SLITRK5, PYGO1, TTC28, GPR82, RP11-617J18.1, KLC3, PCDHGA6, YWHAQP5, RP11-307A17.2, MTHFD2P1, ZC3H8, RP5-1000K24.2, RP11-111M22.2, YIPF4, CFAP74, AC008686.1, SLC9A4, HERC2P8, GNRHR2, PRR19, RPS6KA5,
CCT6B, EGFL8, VRK3, IZUMO2, XKR9, CYP51A1P2, PTGES3L, ARL16, RP11-74M13.4, EFCAB11, ZNF844, NDUFV3, ZNF835, PCDHB13, ZNF70, ZBTB8B, TSLIG3C, NMNAT1, ZNF774, CFAP97D1, NAP1L6P, AP003068.18, ZKSCAN3, MARVELD3, P2RX5-TAX1BP3,
ATG10, TSLIG1, METTL21A, RNF122, SPINK9, ZNF829, AFMID, RP11-551L14.4, CICP27, KIR3DX1, GTF2IRD2, CA5A, EXOSC6, PLA2G4C, TRIM73, AC156455.2, C5AR2, MRPS17P1, TRIM41, ZNF283, AGO3, ME2, RP11-10O17.1, PPARA, SSTR2,
ZNF382, DYDC1, ZBTB8A, RP4-569D19.5, AS3MT, STARD9, CTD-2521M24.4, ZNF788P, LIPH, OPA3, ORC4, BMPR1B, BNIP3P28, LYRM4, SRGAP1, LRRC36, ACBD7, NFS1, METTL2B, AP006285.2, CNNM2, MANSC1, PDZD7, TMEM105, TMEM145,
FOXP1, FBXO48, F2RL3, RP11-570L14.1, ZBTB25, MTND4P30, WNT7A, MYO15A, ZBTB3, RNF168, DPY19L1P1, HMGB1P39, CNR2, ZNF527, TVP23C, SPACA6, LCMT2, IDO2, ZNF674, RP11-1016B18.1, RP11-15G8.1, PPP5D1P, PDE11A, ZNF268, PAAF1,
ASB3, RP11-229P13.2, SLC25A16, RP11-44D5.1, CNKSR3, KCNJ3, TRIM72, LRRC57, CLASP2, CIBAR1P2, UBXN2A, ZNF8, C2orf81, SLC52A1, RP11-153I24.5, PLEKHD1, HEPACAM, ZNF793, MAS1, MINDY2, AC110926.4, CTB-134H23.3, SCAND2P, AC073065.3, MGC2752,
ZNF445, CHRNA7, AP006285.1, SLFN12L, PCBD2, PCDHA4, CLCN2, FBXL18, CCNB3P1, CEP43, TMEM116, ZNF397, RNFT2, FTO, ATP1A4, DLEU1, CMB9-22P13.1, C4orf36, ZNF766, ZNF90, USP8, HERC2P5, AC012454.4, MARVELD2

Gene list: ZNF419 human tf ARCHS4 coexpression
